Relations of Homo sapiens LINC00910 in curated interaction databases, through Pathway Commons

LINC00910 interacts with RIGI (BioGRID) [PMID 32513696].